Organism: Danio rerio
Source: Alliance of Genome Resources disease annotations
Evidence codes: IEA electronic annotation

Associated genes (1):
- pcbd1 (pterin-4 alpha-carbinolamine dehydratase/dimerization cofactor of hepatocyte nuclear factor 1 alpha): implicated via orthology, IEA based on PCBD1 (Hsa)

Disease: BH4-deficient hyperphenylalaninemia D
A tetrahydrobiopterin (BH4)-deficient hyperphenylalaninemia that is characterized by mild transient hyperphenylalaninemia often detected by newborn screening and that has material basis in homozygous or compound heterozygous mutation in the PCBD gene, which encodes an enzyme involved in the salvage pathway for BH4, on chromosome 10q22.
Identifier: DOID:0081131
Synonyms: CADH deficiency; HPABH4D; HYPERPHENYLALANINEMIA, TETRAHYDROBIOPTERIN-DEFICIENT, DUE TO PTERIN-4-ALPHA-CARBINOLAMINE DEHYDRATASE DEFICIENCY; Hyperphenylalaninemia with Primapterinuria; PCBD DEFICIENCY; pterin-4 alpha-carbinolamine dehydratase 1 deficiency
Parent terms: is a autosomal recessive disease; is a tetrahydrobiopterin (BH4)-deficient hyperphenylalaninemia; is a phenylketonuria
